Disease: Barth syndrome
Species: Danio rerio
Database: Alliance of Genome Resources disease annotations
Description: A 3-methylglutaconic aciduria that is characterized by dilated cardiomyopathy with endocardial fibroelastosis, a predominantly proximal skeletal myopathy, growth retardation, neutropenia, and organic aciduria, particularly excess of 3-methylglutaconic acid and that has material basis in mutation in the tafazzin gene on chromosome Xq28.
Identifier: DOID:0050476
Synonyms: 3 methylglutaconicaciduria type 2; 3-methylglutaconic aciduria type 2; 3-Methylglutaconicaciduria Type II; 3-methylglutaconic aciduria type II; BTHS; cardioskeletal myopathy-neutropenia syndrome
Parent terms: is a 3-methylglutaconic aciduria; is a X-linked recessive disease; is a congenital heart disease; is a syndrome; is a lipid metabolism disorder; is a Multiple Abnormalities
Evidence codes: IEA electronic annotation; TAS traceable author statement

Associated genes (4):
- fkbp1ab (FKBP prolyl isomerase 1Ab): implicated via orthology, IEA based on Fkbp1a (Mmu)
- tafazzin (tafazzin, phospholipid-lysophospholipid transacylase): implicated via orthology, IEA based on TAFAZZIN (Hsa), TAZ1 (Sce), Tafazzin (Mmu), Taz (Dme) | implicated, TAS PMID:16794186; TAS (lri113) PMID:40603434; TAS PMID:40903572
- fkbp1aa (FKBP prolyl isomerase 1Aa): implicated via orthology, IEA based on Fkbp1a (Mmu)
- mest (mesoderm specific transcript): implicated via orthology, IEA based on Mest (Mmu)
